TOGARAM1 (Homo sapiens): relations recorded in curated interaction databases

TOGARAM1 interacts with CEP104 (IntAct/BioGRID) [PMID 26638075]; CEP135 (BioGRID) [PMID 34079125]; DCAF4 (BioGRID) [PMID 37689310]; ESR2 (IntAct) [PMID 21182203, 25604459]; GDI1 (BioGRID) [PMID 35271311]; H2BC21 (IntAct/BioGRID) [PMID 30021884]; HTT (IntAct) [PMID 17500595]; PRKCSH (IntAct/BioGRID) [PMID 30021884]; PSMB3 (BioGRID) [PMID 35271311]; SRPK2 (BioGRID) [PMID 26167880]; SYNE3 (BioGRID) [PMID 34079125]; VCL (BIND) [PMID 15163412]; VIRMA (BioGRID) [PMID 29507755].